# neurofilament cytoskeleton organization

Organism: Sus scrofa
Source: Gene Ontology annotations
Aspect: biological process
Evidence codes: IEA electronic annotation; ISS sequence or structural similarity

A process that is carried out at the cellular level which results in the assembly, arrangement of constituent parts, or disassembly of cytoskeletal structures comprising neurofilaments and their associated proteins.

Genes annotated directly (2):
- ATF2 (activating transcription factor 2): involved in, IEA
- SOD1 (superoxide dismutase 1): involved in, ISS

Identifier: GO:0060052
Synonyms: neurofilament cytoskeleton organisation
Parent terms: is a intermediate filament cytoskeleton organization
